Kenny-Caffey syndrome type 1
Rattus norvegicus, Alliance of Genome Resources disease annotations

A Kenny-Caffey syndrome that has material basis in homozygous or compound heterozygous mutation in the TBCE gene, encoding tubulin-specific chaperone E, on chromosome 1q42.

Identifier: DOID:0080722
Synonyms: KCS1; Kenny-Caffey syndrome, autosomal recessive; Kenny-Caffey syndrome, autosomal recessive form; Kenny-Caffey syndrome, type I
Parent terms: is a autosomal recessive disease; is a Kenny-Caffey syndrome
Evidence codes: IEA electronic annotation

Associated genes (1):
- Tbce (tubulin folding cofactor E): implicated via orthology, IEA based on TBCE (Hsa)
